# PMC3766266-1476-4598-12-70-S2.xlsx-McArdleWilzén 23 Up-Gene ID

Organism: Homo sapiens
Source: Enrichr library Rummagene signatures
Set type: gene sets mined from supplementary tables of open-access papers
Resource: https://rummagene.com/

Labelled up (927):
AAMDC, AASDHPPT, ABCC1, ABCC4, ABCE1, ABI2, ABR, ACAA2, ACAT1, ACOT13, ACP6, ACTL6A, ACTR5, ACY1, ADAM17, ADGRA3, ADI1, ADPRM, ADRA2C, ADSL, ADSS2, AGBL5, AGK, AGT, AHCY,
AIMP1, AIMP2, ALDH18A1, ALDH5A1, ALDH6A1, ALDH7A1, ALG8, ALG9, ALK, ALMS1, ALX1, AMD1, AMMECR1, AMOTL2, AMPD2, ANAPC1, ANAPC13, ANAPC5, ANO3, ANP32A, ANP32B, ANP32CP, ANP32E, AOPEP, AP3M2,
APEX1, APOO, APRT, ARAP3, ARB2A, ARC, ARHGAP29, ARHGEF10, ARHGEF2, ARHGEF7, ARL1, ARL5A, ARMC6, ASAP2, ASB13, ASCL1, ASL, ASNSD1, ASS1, ATF5, ATIC, ATP10D, ATP5F1B, ATP5MC2, ATP5ME,
ATP5MG, ATP5MGL, ATP5PO, ATRAID, AUP1, AVEN, B4GALT3, BAMBI, BAZ1A, BCAT1, BCL7A, BDH1, BID, BNC2, BOP1, BRD9, BTF3, BYSL, BZW2, C1QBP, C5AR1, CA12, CACYBP, CAD, CALB1,
CAMKK2, CAMKV, CBS, CCDC59, CCNB1, CCNB1IP1, CCNH, CCNI, CCT3, CCT4, CCT5, CCT7, CCT8, CD320, CDH10, CDK2, CDK4, CDK5RAP2, CEBPZ, CEP43, CEP68, CETN3, CHD1L, CHL1, CHODL,
CHORDC1, CKS2, CLCC1, CLK2, CLNS1A, CLPP, CNBP, CNIH4, CNNM3, CNPY2, CNPY3, COA4, COLEC11, COPB2, COPG1, COQ8A, COX10, COX15, COX5B, COX6B1, COX7A2L, COX7C, COXFA4, CPNE1, CRABP1,
CREB5, CREBZF, CRTAP, CRY1, CRYZL1, CSE1L, CSNK2A2, CSRP2, CTNNBL1, CUL5, CUX2, CXCL1, CXCL2, CXCL3, CYFIP1, CYRIA, DACH1, DAP, DAP3, DARS1, DAZAP1, DBF4, DCP2, DCTPP1, DDR1,
DDR2, DDX1, DDX10, DDX18, DDX21, DDX23, DDX25, DDX27, DDX47, DDX54, DECR1, DELE1, DGUOK, DHPS, DHX15, DHX40, DHX57, DIMT1, DKC1, DLGAP2, DLL3, DNAAF2, DNAAF5, DNAJC2, DPH5,
DPY19L4, DUSP10, DUSP11, DUSP4, DYRK2, DYRK3, DZANK1, ECHDC1, ECSIT, EEF1B2, EEF1D, EFS, EHMT2, EI24, EIF1AX, EIF1AY, EIF2AK3, EIF2B4, EIF2B5, EIF2S2, EIF3A, EIF3B, EIF3D, EIF3E, EIF3H,
EIF3K, EIF3M, EIF4E2, EIF4EBP1, EIF5B, EIPR1, ELAC2, ELK1, ELMO1, ELOVL6, EMG1, ERAL1, ERBB4, ERCC1, ERCC3, ESF1, ESRRA, ESS2, ETV1, EXOC3, EXOSC4, EXOSC7, EXOSC9, EXTL2, FABP6,
FAHD2A, FAHD2B, FAM13A, FAM162A, FAM216A, FARS2, FASTKD2, FASTKD3, FBL, FBP1, FBXO5, FEZ1, FGF1, FGF2, FGFR1, FKBP10, FLAD1, FLNB, FRMD4B, FUBP3, FZD2, FZD7, GABBR2, GADD45GIP1, GAL,
GALNT14, GALNT2, GAMT, GAR1, GART, GATAD2A, GCAT, GCDH, GCHFR, GCLC, GCN1, GDI2, GEMIN4, GFER, GGCT, GID8, GLB1L2, GLDC, GMCL1, GMCL2, GMPS, GNL3, GOLPH3L, GOSR1, GPN1,
GPN3, GPR19, GRPEL1, GRSF1, GRWD1, GSTO1, GTF2E2, GTF2F2, GTF3C3, GTPBP4, GTPBP8, GULP1, HACL2, HADHA, HAX1, HDAC2, HDAC9, HDHD5, HDLBP, HEATR1, HGF, HHAT, HIGD2A, HIGD2B, HIKESHI,
HILPDA, HK2, HLF, HLTF, HMGA1, HNRNPA1, HNRNPA1L2, HNRNPA1L3, HNRNPC, HNRNPCL1, HNRNPCL2, HNRNPCL4, HNRNPD, HOMER1, HOMER3, HOOK2, HOXD10, HOXD3, HOXD4, HS3ST2, HSPA9, HSPBP1, HSPD1, HSPE1, HTR3A,
HTRA2, HYOU1, IARS1, IARS2, IER5, IFRD2, IFT81, IMMT, IMP4, IMPACT, IMPDH2, INTS13, INTS3, IPO4, IPO5, IQCB1, ITPA, ITPKC, ITPR1, JADE3, KATNB1, KCNAB1, KCNN2, KCTD3, KDM5D,
KEAP1, KIT, KLHL23, KXD1, LAPTM4B, LARP7, LARS2, LAS1L, LDAH, LDHB, LDOC1, LGR5, LIF, LIG3, LLGL1, LMNB2, LMO3, LONP1, LPGAT1, LRP12, LRP6, LRPPRC, LRRC1, LRRC23, LRRC8D,
LSG1, LSM14A, LSM2, LSM5, LSM7, LTA4H, LYRM4, MAD2L1, MAEA, MAK16, MANF, MANSC1, MAP4, MAPK10, MBD3, MCCC1, MCCC2, MCTS1, MDN1, ME2, MED12, MED17, MED28, MEPCE, METAP1,
METAP2, METTL5, METTL9, MFAP3L, MFAP4, MGA, MID1, MIS18A, MKRN2, MMADHC, MMP1, MMP24, MPC1, MPHOSPH10, MPST, MRM3, MRPL11, MRPL15, MRPL18, MRPL23, MRPL3, MRPL33, MRPL40, MRPL48, MRPL9,
MRPS16, MRPS17, MRPS18A, MRPS2, MRPS27, MRPS30, MRPS35, MTARC1, MTFR1, MTHFD2, MTHFD2L, MTIF2, MTMR2, MTR, MTREX, MTX1, MUC5AC, MYBBP1A, MYCN, MYO19, MZF1, NACA, NAP1L1, NARS2, NBN,
NCAPD3, NDUFA7, NDUFA9, NDUFAF3, NDUFAF4, NDUFC2, NDUFC2-KCTD14, NDUFS2, NDUFS4, NDUFS6, NELFA, NELFE, NELL1, NENF, NETO2, NFIB, NFU1, NFYA, NHLH2, NHP2, NIF3L1, NIT2, NKAPD1, NLE1, NLGN4X,
NLGN4Y, NMD3, NME7, NMU, NOAZFP, NOC3L, NOL6, NOL7, NOL8, NOP14, NOP16, NOP53, NPAT, NPM1, NPM3, NR2F1, NRIP1, NSA2, NSMAF, NSMF, NTAQ1, NTHL1, NUCLEOLIN, NUDT10, NUDT11,
NUDT3, NUDT9, NUP155, NUP205, NUP37, NUP54, NUP88, NUP93, ODC1, OGDHL, OLA1, ORC2, P3H4, PA2G4, PABPC1, PABPC3, PAICS, PAM, PATZ1, PCBP2, PCCB, PCF11, PCGF1, PDCD11, PDCD2,
PDE10A, PDE8B, PDIA6, PDLIM4, PDS5A, PDZRN3, PENK, PES1, PEX12, PEX5, PFAS, PFKM, PGAP1, PGLS, PHB2, PHGDH, PHTF2, PKP4, PLCG1, PLEK2, PLXNB3, PMAIP1, PMPCA, PMPCB, PMS1,
PNO1, POGLUT2, POLD2, POLD3, POLDIP2, POLR1C, POLR1D, POLR1E, POLR2F, POLR2H, POLR2I, POLR3D, POPDC3, POU6F1, PPA1, PPA2, PPARGC1A, PPAT, PPEF1, PPM1G, PPP1R11, PPRC1, PRDX4, PRDX6, PREP,
PRIM2, PRKD3, PRMT5, PRPF3, PRPF40A, PRPS2, PRSS12, PSAT1, PSMA5, PSMB1, PSME4, PSMG1, PSMG2, PSRC1, PTBP1, PTDSS1, PTGS2, PTPN13, PTPRO, PUM3, PUS3, PUS7, PWP1, PYCR1, QPRT,
RAB33A, RABEPK, RACK1, RAD50, RAI14, RAN, RANBP17, RBBP8, RBM28, RBMX, RELN, RET, RFC1, RFX5, RFXANK, RHOBTB3, RIF1, RMND5A, RNASEH1, RNF113A, RNF126, RPGRIP1L, RPIA, RPL10A, RPL12,
RPL13, RPL13A, RPL14, RPL17, RPL18, RPL19, RPL23, RPL23A, RPL24, RPL3, RPL31, RPL34, RPL35A, RPL36, RPL37, RPL37A, RPL37AP8, RPL4, RPL5, RPL7A, RPL8, RPLP0, RPLP0P6, RPP38, RPRD1A,
RPS10, RPS12, RPS15, RPS15A, RPS16, RPS21, RPS25, RPS3, RPS5, RPS6, RPS6KA2, RPS7, RPS9, RRP1, RRP7A, RRP7BP, RRP9, RSAD1, RSF1, RSL1D1, RSL24D1, RUVBL1, RUVBL2, RWDD1, RYK,
SAMM50, SAP30, SARM1, SCAP, SCD, SCHIP1, SDC1, SDF2, SEC63, SEH1L, SEMA4C, SEMA5A, SET, SETSIP, SF3B3, SGSM3, SGTA, SH3YL1, SHMT2, SHQ1, SINHCAF, SKIC2, SKP2, SLC16A1, SLC19A1,
SLC19A2, SLC1A5, SLC25A3, SLC25A37, SLC25A38, SLC30A3, SLC30A9, SLC35A3, SLC35F2, SLC39A1, SLC39A4, SLC39A6, SLC4A2, SLC4A7, SLC5A6, SLC6A15, SLC75A1, SLC7A5, SLIT1, SLIT3, SMAD3, SMARCA5, SMIM7, SMS, SMYD3,
SNAI1, SNAPC1, SNRNP200, SNRNP35, SNRPA, SNRPB2, SNRPD1, SNRPD2, SNRPD3, SNRPE, SNRPF, SNRPG, SNRPGP15, SNX7, SORD, SOX9, SPART, SPRED2, SRD5A1, SRF, SRP72, SRRT, SRSF3, SRSF7, SSB,
SSBP1, SSR2, SSR4, ST13, ST13P4, ST13P5, ST18, ST3GAL6, ST6GALNAC5, STAMBP, STK3, STT3A, SUCLG1, SUPT3H, SV2C, SYNCRIP, TAC3, TAF1D, TAF7, TARS1, TBC1D8, TBCE, TBP, TCF12, TCF3,
TCP1, TCTN3, TDG, TDRD3, TENM4, TEX10, TFAP4, TFB2M, TFRC, TGIF1, TGIF2, THG1L, THSD7A, THUMPD1, THUMPD2, THYN1, TIAM1, TIMCC, TIMELESS, TIMM13, TIMM8B, TIMM9, TJAP1, TKT, TLK1,
TMED7, TMED7-TICAM2, TMEM100, TMEM126B, TMEM131, TMEM135, TMEM147, TMEM161A, TMEM168, TMEM186, TMEM33, TMEM39A, TMEM92, TMEM97, TNFRSF10A, TNFRSF10B, TNFRSF10C, TNFRSF10D, TNFRSF21, TNPO1, TOGARAM1, TOMM20, TOMM22, TP53, TP53I11,
TPP2, TPRKB, TRAF4, TRAP1, TRAPPC6A, TRIAP1, TRIM28, TRIM9, TRMT1, TRMT11, TRMT13, TSFM, TSKU, TSLIG3A, TSN, TSPAN6, TSR1, TTC27, TTC33, TTLL12, TWIST1, TXNRD1, U2AF2, UBA5, UBA52,
UBA6, UBXN8, UFSP2, UMPS, UNG, UQCR11, URI1, USP3, USP34, USP39, USP7, UTP14A, UTP14C, UTP25, UTP3, UXT, VARS1, VGF, VLDLR, VPS37B, VPS72, VWA8, WASF1, WDR12, WDR13,
WDR19, WDR3, WDR41, WDR43, WDR45, WDR46, WDR70, WDR77, WRAP53, WRN, XPOT, XRCC1, XYLT1, YARS2, YEATS4, ZNF112, ZNF146, ZNF184, ZNF32, ZNF384, ZNF395, ZNF444, ZNF516, ZNF536, ZNF692,
ZPR1, ZSCAN12

Study: PMC3766266
